TCF4 (transcription factor 4)
Homo sapiens, ChEA3 tissue library, brain

Content: genes co-expressed with the factor in samples of this tissue

Co-expressed genes (300):
NFIA, NFIB, FOXG1, CREB5, BCL11A, MPPED2, PHIP, ASTN2, SOX4, ZNF292, BCL11B, CHD9, MIR9-1HG, FRK, KAT6B, TIGD1, PARP15, HTN1, CFAP69, TMEM182, SYNE2, AP002962.1, ZNF638, ALPK1, RDH16,
FAM241A, RP11-749H20.3, FAM171B, CRB1, ZNF471, PUM2, HDAC9, SLC35F1, RPAP2, STMN1, XAF1, CYSLTR1, ZC3H11D, H3-3B, HEY1, CCDC88A, TOB1, TRAPPC3L, NXNL2, REXO1L1P, MIPOL1, ZEB2, ORC4, GLCCI1, FCRL5,
ZFPM2, CCND2, KMT2C, PGAP1, CLN5, ANKRD36C, LHX2, ZSCAN30, TPH2, DPYSL2, NEUROD6, TMEM212, TECRL, MORC4, ROBO2, C3orf70, SOX9, ITGB8, POTEC, AMER2, ARHGAP15, BLOC1S6, ATP10B, SLC5A1, SFT2D2,
ETNK1, PHLDA1, WDPCP, CLK1, SHISA9, CTD-2554C21.2, KYNU, ASB3, LDHAL6CP, MAGI1, BNIP3L, RP11-153M7.3, EYS, SMAD9, EIF4EP1, JAKMIP2, KLHL28, TCAF2, KCNE4, OPHN1, AKR1B15, APOL4, SULT1B1, AGO3, FBXO15,
PTPN4, FSIP2, GADL1, KCNV1, SEPTIN7, MYO3A, DELEC1, LINC02898, TEX35, ZNF451, OGA, REV3L, MCOLN3, SPTLC3, EPPIN, POGZ, ADAM32, SSBP2, SLC22A25, CFLAR, RIMKLB, ZNF883, PCMTD2, ANGPTL1, SRGAP2C,
IGFL4, SNTG1, ANKRD12, ABCC9, MARCKS, TLK1, FEZF2, CCDC169, RP1-76C18.1, TOP2B, TFPI, SRGAP2B, ASB4, CCSER1, SRSF6, GCSAML, AL023806.1, KCNH7, RASEF, SPATA6L, BAZ2B, AKT3, RBPJ, ACSM2A, THUMPD1,
CEP170, ARRDC3, KPNA5, PTEN, TMEM45A, INTU, HTN3, ADH4, NUDT3, HTRA4, ZNF644, SNRPGP10, LCOR, MYLK3, KMT2E, MAB21L3, ANKRD36, NOPCHAP1, ZBTB35, ATP9B, TBR1, ST18, ACSM2B, FER, SLFN12L,
SOX11, MCTP2, TTC3, DMTF1, ERVW-1, BEST3, FRYL, RP11-1070B7.3, ZNF37BP, CELF2, EPHA5, PUS7L, ADD2, CCSAP, RP11-268I9.1, CCDC122, TBC1D8B, SREK1, FAM228B, C6orf62, VNN3P, PPP1R12A, PRKCA, KLRD1, MYORG,
ARID1B, RFTN2, JMJD1C, CYSLTR2, NTRK3, GALR1, KCNQ3, RP11-484L7.2, LRRC3B, C4BPB, ZNF14, USP3, ARID4A, FOXO3, SOD2, EFCAB3, POU5F2, VPS13B, CEP350, ETV1, B3GAT2, HELB, SETBP1, SCGN, BICD1,
ODF2L, TCF12, EHBP1, EOMES, SCART1, RP11-455G16.1, SUCLG2P4, SHPRH, CEP85L, USP9Y, KLF8, ANKRD36BP2, RFX3, GRIA3, NEUROG2, ARX, ZNF736, RP11-673C5.1, PAPOLA, ACOT11, EPM2AIP1, STON2, LRIG3, THOC2, EFCAB6,
RB1CC1, WTAP, ST6GAL2, TMEM33, FNIP1, NEDD4, ABCA1, SCHIP1, DDX3Y, DDX5, CPN2, NLGN1, TSC22D2, ZNF555, RP11-124L9.2, RANBP6, DYNAP, HBP1, DPY19L2, ZNF37A, HACE1, INO80D, MARCHF6, IL1RAPL1, RIF1,
CFAP54, SAR1B, GGNBP1, ANKRD10, RBBP6, CACNB2, ASPA, GTSF1, ZNF286A, REL, RNF180, BCLAF1, SRSF3, ADGB, NOL4, NBEA, SUB1, NEDD4L, KIR3DX1, CCDC66, FAM231D, OPRM1, FMO5, INHBB, PPIP5K2
